equator specification
Drosophila melanogaster, Gene Ontology annotations

The formation and development of the equator that forms the boundary between the photoreceptors in the dorsal sector of the eye and those in the ventral sector, dividing the eye into dorsal and ventral halves.

Identifier: GO:0045317
Parent terms: is a formation of anatomical boundary; part of establishment of ommatidial planar polarity
Aspect: biological process
Evidence codes: IEA electronic annotation; IMP mutant phenotype; TAS traceable author statement

Genes annotated directly (6):
- ara (araucan): involved in, TAS PMID:11253649; IEA
- caup (caupolican): involved in, TAS PMID:11253649; IEA
- ds (dachsous): involved in, IMP PMID:12123577
- ft (fat): involved in, IMP PMID:12123577; IMP PMID:23667559
- hop (hopscotch): involved in, IMP PMID:10479459; IMP PMID:11746233
- mirr (mirror): involved in, IMP PMID:9136934; IEA
